# ephb

Organism: Homo sapiens
Source: Harmonizome dataset GeneRIF Biological Term Annotations
Set type: biological term
Association: gene-biological term associations from literature-supported statements describing functions of genes
Measurement: association by literature curation

Genes (7):
- EFNB1 (ephrin B1)
- EPHB1 (EPH receptor B1)
- EPHB3 (EPH receptor B3)
- EPHB4 (EPH receptor B4)
- ADAM10 (ADAM metallopeptidase domain 10)
- CDH1 (cadherin 1)
- EPHB2 (EPH receptor B2)
